Gene list: PMC9528698-NIHMS1835045-supplement-Supp Table 12 4.Xlsx-Control TTN-Gene TTN
Species: Homo sapiens
Database: Enrichr library Rummagene kinases
Study: PMC9528698
Set type: gene sets mined from supplementary tables of open-access papers
Resource: https://rummagene.com/

Genes (134):
- A2M (alpha-2-macroglobulin)
- ABCA6 (ATP binding cassette subfamily A member 6)
- ABHD14B (abhydrolase domain containing 14B)
- ACER2 (alkaline ceramidase 2)
- ADAMTS7 (ADAM metallopeptidase with thrombospondin type 1 motif 7)
- ADH1A (alcohol dehydrogenase 1A (class I), alpha polypeptide)
- ADH1B (alcohol dehydrogenase 1B (class I), beta polypeptide)
- ADH1C (alcohol dehydrogenase 1C (class I), gamma polypeptide)
- ANGPT1 (angiopoietin 1)
- ARHGAP22 (Rho GTPase activating protein 22)
- ASB10 (ankyrin repeat and SOCS box containing 10)
- ATF7 (activating transcription factor 7)
- B3GALT2 (beta-1,3-galactosyltransferase 2)
- BCAM (basal cell adhesion molecule (Lutheran blood group))
- BMP7 (bone morphogenetic protein 7)
- CA14 (carbonic anhydrase 14)
- CCBE1 (collagen and calcium binding EGF domains 1)
- CCDC179 (coiled-coil domain containing 179)
- CCDC190 (coiled-coil domain containing 190)
- CCL2 (C-C motif chemokine ligand 2)
- CDCA2 (cell division cycle associated 2)
- CDCA7L (cell division cycle associated 7 like)
- CDH6 (cadherin 6)
- CEP85L (centrosomal protein 85L)
- CFD (complement factor D)
- CHDH (choline dehydrogenase)
- CHL1 (cell adhesion molecule L1 like)
- CHST11 (carbohydrate sulfotransferase 11)
- CLEC2D (C-type lectin domain family 2 member D)
- COL15A1 (collagen type XV alpha 1 chain)
- COL6A2 (collagen type VI alpha 2 chain)
- CORIN (corin, serine peptidase)
- CREB3L1 (cAMP responsive element binding protein 3 like 1)
- CSF1 (colony stimulating factor 1)
- CXCL12 (C-X-C motif chemokine ligand 12)
- DNAH11 (dynein axonemal heavy chain 11)
- DNM1 (dynamin 1)
- EDA (ectodysplasin A)
- EFEMP1 (EGF-like fibulin extracellular matrix protein 1)
- EGF (epidermal growth factor)
- EMILIN2 (elastin microfibril interfacer 2)
- ENPEP (glutamyl aminopeptidase)
- EPOR (erythropoietin receptor)
- ETNPPL (ethanolamine-phosphate phospho-lyase)
- EXPH5 (exophilin 5)
- FAM43A (family with sequence similarity 43 member A)
- FBXW8 (F-box and WD repeat domain containing 8)
- FER1L6 (fer-1 like family member 6)
- G0S2 (G0/G1 switch 2)
- GADL1 (GAD like acidic amino acid decarboxylase 1)
- GALNTL6 (polypeptide N-acetylgalactosaminyltransferase like 6)
- GMNC (geminin coiled-coil domain containing)
- GRM8 (glutamate metabotropic receptor 8)
- GRXCR2 (glutaredoxin and cysteine rich domain containing 2)
- HCFC1R1 (host cell factor C1 regulator 1)
- HRH2 (histamine receptor H2)
- IDH2 (isocitrate dehydrogenase (NADP(+)) 2)
- IGFBP5 (insulin like growth factor binding protein 5)
- IMPA2 (inositol monophosphatase 2)
- ISOC1 (isochorismatase domain containing 1)
- ITPRID1 (ITPR interacting domain containing 1)
- KRTAP10-1 (keratin associated protein 10-1)
- KRTAP10-10 (keratin associated protein 10-10)
- KRTAP10-11 (keratin associated protein 10-11)
- KRTAP10-12 (keratin associated protein 10-12)
- KRTAP10-2 (keratin associated protein 10-2)
- KRTAP10-3 (keratin associated protein 10-3)
- KRTAP10-4 (keratin associated protein 10-4)
- KRTAP10-5 (keratin associated protein 10-5)
- KRTAP10-6 (keratin associated protein 10-6)
- KRTAP10-8 (keratin associated protein 10-8)
- KRTAP10-9 (keratin associated protein 10-9)
- LDHA (lactate dehydrogenase A)
- LONRF3 (LON peptidase N-terminal domain and ring finger 3)
- LPCAT4 (lysophosphatidylcholine acyltransferase 4)
- LRP1 (LDL receptor related protein 1)
- LRRC14B (leucine rich repeat containing 14B)
- LRRTM4 (leucine rich repeat transmembrane neuronal 4)
- LY86 (lymphocyte antigen 86)
- MAP2K6 (mitogen-activated protein kinase kinase 6)
- MBOAT1 (membrane bound glycerophospholipid O-acyltransferase 1)
- MEGF11 (multiple EGF like domains 11)
- MGST1 (microsomal glutathione S-transferase 1)
- MID1IP1 (MID1 interacting protein 1)
- MPPED2 (metallophosphoesterase domain containing 2)
- MTA1 (metastasis associated 1)
- MYL6 (myosin light chain 6)
- MYO1E (myosin IE)
- NHS (NHS actin remodeling regulator)
- NLGN1 (neuroligin 1)
- NRP1 (neuropilin 1)
- NTRK3 (neurotrophic receptor tyrosine kinase 3)
- PDE1C (phosphodiesterase 1C)
- PDGFRB (platelet derived growth factor receptor beta)
- PEX10 (peroxisomal biogenesis factor 10)
- PHACTR3 (phosphatase and actin regulator 3)
- PITPNM2 (phosphatidylinositol transfer protein membrane associated 2)
- PKNOX2 (PBX/knotted 1 homeobox 2)
- PLA2G2A (phospholipase A2 group IIA)
- PLXNC1 (plexin C1)
- PPARGC1B (PPARG coactivator 1 beta)
- PPP1R12B (protein phosphatase 1 regulatory subunit 12B)
- PPP1R17 (protein phosphatase 1 regulatory subunit 17)
- PPP1R1C (protein phosphatase 1 regulatory inhibitor subunit 1C)
- PRELID2 (PRELI domain containing 2)
- RNASEK (ribonuclease K)
- SCUBE3 (signal peptide, CUB domain and EGF like domain containing 3)
- SEC14L5 (SEC14 like lipid binding 5)
- SERTAD3 (SERTA domain containing 3)
- SGCB (sarcoglycan beta)
- SH3RF2 (SH3 domain containing ring finger 2)
- SIAH1 (siah E3 ubiquitin protein ligase 1)
- SLC12A7 (solute carrier family 12 member 7)
- SLC1A2 (solute carrier family 1 member 2)
- SLC35F1 (solute carrier family 35 member F1)
- SLC36A2 (solute carrier family 36 member 2)
- SLC38A4 (solute carrier family 38 member 4)
- SLIT3 (slit guidance ligand 3)
- SPHKAP (SPHK1 interactor, AKAP domain containing)
- STEAP1 (STEAP family member 1)
- STEAP1B (STEAP family member 1B)
- STX16 (syntaxin 16)
- TBX20 (T-box transcription factor 20)
- TESC (tescalcin)
- TLL2 (tolloid like 2)
- TLN2 (talin 2)
- TMEM220 (transmembrane protein 220)
- TMEM65 (transmembrane protein 65)
- TRPC4 (transient receptor potential cation channel subfamily C member 4)
- TSHR (thyroid stimulating hormone receptor)
- TSPAN2 (tetraspanin 2)
- VIPR2 (vasoactive intestinal peptide receptor 2)
- ZFAND2B (zinc finger AN1-type containing 2B)
- ZMAT4 (zinc finger matrin-type 4)
